Emotional lability
Homo sapiens, Human Phenotype Ontology gene annotations

Unstable emotional experiences and frequent mood changes; emotions that are easily aroused, intense, and/or disproportionate to events and circumstances.

Identifier: HP:0000712
Parent terms: is a Abnormal affect regulation; is a Impairment in personality functioning

Genes with this phenotype in their diseases (168):
- BCS1L: mitochondrial complex III deficiency nuclear type 1 (OMIM:124000)
- CLCNKA: Bartter syndrome type 4 (ORPHA:89938, occasional)
- B4GALNT1: hereditary spastic paraplegia 26 (OMIM:609195)
- SDCCAG8: Bardet-Biedl syndrome (ORPHA:110, occasional)
- ATRX (ATRX chromatin remodeler): Cushing disease (ORPHA:96253, frequent)
- CFAP410: Amyotrophic lateral sclerosis (ORPHA:803, frequent)
- RHOBTB2: Alternating hemiplegia of childhood (ORPHA:2131, occasional)
- AKT1: Meningioma (ORPHA:2495, very rare)
- CTSF: neuronal ceroid lipofuscinosis 13 (OMIM:615362, 1/4)
- GLT8D1: Amyotrophic lateral sclerosis (ORPHA:803, frequent)
- OPTN: Amyotrophic lateral sclerosis (ORPHA:803, frequent)
- ELP1: Riley-Day syndrome (OMIM:223900)
- KDM1A: Cushing syndrome due to bilateral macronodular adrenocortical disease (ORPHA:189427, frequent)
- SRPX2: Self-limited epilepsy with centrotemporal spikes (ORPHA:1945, occasional)
- SUFU (SUFU negative regulator of hedgehog signaling): Meningioma (ORPHA:2495, very rare)
- FTL: neuroferritinopathy (OMIM:606159); Neuroferritinopathy (ORPHA:157846, frequent)
- PRKAR1A: pigmented nodular adrenocortical disease, primary, 1 (OMIM:610489)
- PANK2: Atypical pantothenate kinase-associated neurodegeneration (ORPHA:216873, frequent)
- NR3C1: Cushing disease (ORPHA:96253, frequent)
- DGCR2 (DiGeorge syndrome critical region gene 2): velocardiofacial syndrome (OMIM:192430)
- ARSA: Metachromatic leukodystrophy, adult form (ORPHA:309271, frequent); Metachromatic leukodystrophy, juvenile form (ORPHA:309263, occasional); Metachromatic leukodystrophy, late infantile form (ORPHA:309256, occasional); 1 more
- HLA-DQB1 (major histocompatibility complex, class II, DQ beta 1): multiple sclerosis (OMIM:126200)
- FMO3: Severe primary trimethylaminuria (ORPHA:468726, frequent)
- RNF125: Tenorio syndrome (OMIM:616260, 1/6)
- GRIN2A: Landau-Kleffner syndrome (ORPHA:98818, occasional); Self-limited epilepsy with centrotemporal spikes (ORPHA:1945, occasional)
- NAGS: Hyperammonemia due to N-acetylglutamate synthase deficiency (ORPHA:927, occasional)
- TTC8: Bardet-Biedl syndrome (ORPHA:110, occasional)
- SQSTM1: Amyotrophic lateral sclerosis (ORPHA:803, frequent)
- MKKS: Bardet-Biedl syndrome (ORPHA:110, occasional)
- BBS5: Bardet-Biedl syndrome (ORPHA:110, occasional)
- FUS (FUS DNA/RNA binding protein): Amyotrophic lateral sclerosis (ORPHA:803, frequent)
- ANXA11: Amyotrophic lateral sclerosis (ORPHA:803, frequent)
- TNIK: intellectual developmental disorder, autosomal recessive 54 (OMIM:617028, 1/4)
- TDO2: familial hypertryptophanemia (OMIM:600627)
- SLC1A3: Alternating hemiplegia of childhood (ORPHA:2131, occasional)
- TERT: Meningioma (ORPHA:2495, very rare)
- LAS1L: Wilson-Turner syndrome (ORPHA:3459, very frequent); Wilson-Turner syndrome (OMIM:309585)
- VPS13A: Choreoacanthocytosis (ORPHA:2388, occasional); VPS13A-related neurodegenerative disease (OMIM:200150)
- SPG11 (SPG11 vesicle trafficking associated, spatacsin): Autosomal recessive spastic paraplegia type 11 (ORPHA:2822, frequent)
- GRIK2: neurodevelopmental disorder with impaired language and ataxia and with or without seizures (OMIM:619580, 1/11)
- RNF168: RIDDLE syndrome (ORPHA:420741, occasional)
- GLE1 (GLE1 RNA export mediator): Amyotrophic lateral sclerosis (ORPHA:803, frequent)
- PRNP: Inherited Creutzfeldt-Jakob disease (ORPHA:282166, frequent); Familial Alzheimer-like prion disease (ORPHA:280397, very frequent); Fatal familial insomnia (ORPHA:466, frequent); 1 more
- NHLRC1: Lafora disease (ORPHA:501, frequent)
- ATP1A2: Alternating hemiplegia of childhood (ORPHA:2131, occasional)
- NEFH (neurofilament heavy chain): Amyotrophic lateral sclerosis (ORPHA:803, frequent)
- SATB2: SATB2-associated syndrome due to a chromosomal rearrangement (ORPHA:251028, occasional)
- NEK1 (NIMA related kinase 1): Amyotrophic lateral sclerosis (ORPHA:803, frequent)
- BBS10: Bardet-Biedl syndrome (ORPHA:110, occasional)
- CLTRN: Hartnup disease (ORPHA:2116, very frequent)
- EPM2A: Lafora disease (ORPHA:501, frequent)
- BBS7: Bardet-Biedl syndrome (ORPHA:110, occasional)
- LRP12: Amyotrophic lateral sclerosis (ORPHA:803, frequent)
- HLA-DRB1: multiple sclerosis (OMIM:126200)
- BBIP1: Bardet-Biedl syndrome (ORPHA:110, occasional)
- TREM2: Amyotrophic lateral sclerosis (ORPHA:803, frequent)
- LZTFL1: Bardet-Biedl syndrome (ORPHA:110, occasional)
- NOTCH3: CADASIL (ORPHA:136, frequent)
- MTPAP: Autosomal recessive spastic ataxia-optic atrophy-dysarthria syndrome (ORPHA:254343, occasional); spastic ataxia 4 (OMIM:613672, 4/6)
- MKS1: Bardet-Biedl syndrome (ORPHA:110, occasional)
- TARDBP: amyotrophic lateral sclerosis type 10 (OMIM:612069); Amyotrophic lateral sclerosis (ORPHA:803, frequent)
- SCLT1: Bardet-Biedl syndrome (ORPHA:110, occasional)
- SLC6A19: Hartnup disease (OMIM:234500); Hartnup disease (ORPHA:2116, very frequent)
- MIR17HG: Feingold syndrome type 2 (ORPHA:391646, occasional)
- USP8: Cushing disease (ORPHA:96253, frequent); ACTH-secreting pituitary adenoma (OMIM:219090)
- BPTF: 17q24.2 microdeletion syndrome (ORPHA:529962, occasional)
- SRPK3: intellectual developmental disorder, X-linked 114 (OMIM:301134, 1/3)
- NTRK1: hereditary sensory and autonomic neuropathy type 4 (OMIM:256800, frequent)
- TAF15: Amyotrophic lateral sclerosis (ORPHA:803, frequent)
- RRP12: Idiopathic Basal Ganglia Calcification 11 (OMIM:621452, 1/1)
- CHCHD10: Amyotrophic lateral sclerosis (ORPHA:803, frequent)
- TBX1: velocardiofacial syndrome (OMIM:192430)
- GNAS: ACTH-independent macronodular adrenal hyperplasia 1 (OMIM:219080); Cushing syndrome due to bilateral macronodular adrenocortical disease (ORPHA:189427, frequent)
- PRPH (peripherin): Amyotrophic lateral sclerosis (ORPHA:803, frequent)
- FIG4: Amyotrophic lateral sclerosis (ORPHA:803, frequent)
- SPTBN1: developmental delay, impaired speech, and behavioral abnormalities (OMIM:619475, 8/22)
- C19orf12: neurodegeneration with brain iron accumulation 4 (OMIM:614298)
- ESS2 (ess-2 spliceosome associated protein): velocardiofacial syndrome (OMIM:192430)
- IFT74 (intraflagellar transport 74): Bardet-Biedl syndrome (ORPHA:110, occasional)
- CEP290 (centrosomal protein 290): Bardet-Biedl syndrome (ORPHA:110, occasional)
- SCAPER: Bardet-Biedl syndrome (ORPHA:110, occasional)
- PFN1: Amyotrophic lateral sclerosis (ORPHA:803, frequent)
- PDE11A: pigmented nodular adrenocortical disease, primary, 2 (OMIM:610475)
- BBS1 (Bardet-Biedl syndrome 1): Bardet-Biedl syndrome (ORPHA:110, occasional)
- GALC: Late-infantile/juvenile Krabbe disease (ORPHA:206443, occasional)
- CFAP418 (cilia and flagella associated protein 418): Bardet-Biedl syndrome (ORPHA:110, occasional)
- DEAF1: intellectual disability, autosomal dominant 24 (OMIM:615828, 3/4); intellectual disability-epilepsy-extrapyramidal syndrome (OMIM:617171, 3/3); Intellectual disability-epilepsy-extrapyramidal syndrome (ORPHA:468620, frequent)
- SARDH: Sarcosinemia (ORPHA:3129, occasional)
- PLA2G6: PLA2G6-related neurodegeneration, infantile-onset (ORPHA:35069, occasional); neurodegeneration with brain iron accumulation 2B (OMIM:610217)
- HDAC8: Wilson-Turner syndrome (ORPHA:3459, very frequent)
- PIK3CA: Meningioma (ORPHA:2495, very rare)
- CUL4B: intellectual developmental disorder, X-linked, syndromic, Cabezas type (OMIM:300354)
- RNU2-2: developmental and epileptic encephalopathy 119 (OMIM:621304, 1/6)
- DGCR6: velocardiofacial syndrome (OMIM:192430)
- SOD1 (superoxide dismutase 1): Amyotrophic lateral sclerosis (ORPHA:803, frequent)
- MED12: intellectual developmental disorder, X-linked, syndromic, Lujan-Fryns type (OMIM:309520)
- PGK1: glycogen storage disease due to phosphoglycerate kinase 1 deficiency (OMIM:300653)
- POLG: progressive external ophthalmoplegia with mitochondrial DNA deletions, autosomal recessive 1 (OMIM:258450); sensory ataxic neuropathy, dysarthria, and ophthalmoparesis (OMIM:607459, 1/7)
- UBQLN2: Amyotrophic lateral sclerosis (ORPHA:803, frequent)
- BBS12: Bardet-Biedl syndrome (ORPHA:110, occasional)
- DCTN1: Amyotrophic lateral sclerosis (ORPHA:803, frequent)
- SLC2A1: Alternating hemiplegia of childhood (ORPHA:2131, occasional)
- DAO: Amyotrophic lateral sclerosis (ORPHA:803, frequent)
- MECP2: X-linked intellectual disability-psychosis-macroorchidism syndrome (OMIM:300055, 1/5)
- ANG: Amyotrophic lateral sclerosis (ORPHA:803, frequent)
- ARL6 (ARF like GTPase 6): Bardet-Biedl syndrome (ORPHA:110, occasional)
- PSAP (prosaposin): Metachromatic leukodystrophy, adult form (ORPHA:309271, frequent); Metachromatic leukodystrophy, juvenile form (ORPHA:309263, occasional); Metachromatic leukodystrophy, late infantile form (ORPHA:309256, occasional)
- CDH23: Cushing disease (ORPHA:96253, frequent)
- ERBB4: Amyotrophic lateral sclerosis (ORPHA:803, frequent)
- ZFYVE26: hereditary spastic paraplegia 15 (OMIM:270700)
- SNORD118: Leukoencephalopathy with calcifications and cysts (ORPHA:542310, frequent)
- BAP1: Meningioma (ORPHA:2495, very rare)
- SPART: Troyer syndrome (OMIM:275900); Autosomal recessive spastic paraplegia type 20 (ORPHA:101000, occasional)
- VAPB: Amyotrophic lateral sclerosis (ORPHA:803, frequent)
- TP53: Cushing disease (ORPHA:96253, frequent)
- RFX7: intellectual developmental disorder, autosomal dominant 71, with behavioral abnormalities (OMIM:620330, 1/11)
- EP300: Rubinstein-Taybi syndrome due to EP300 haploinsufficiency (ORPHA:353284, frequent)
- HTRA1: Cerebral autosomal recessive arteriopathy-subcortical infarcts-leukoencephalopathy (ORPHA:199354, occasional)
- ATXN2: Amyotrophic lateral sclerosis (ORPHA:803, frequent)
- DDC: aromatic L-amino acid decarboxylase deficiency (OMIM:608643, 10/11)
- CEP19: Bardet-Biedl syndrome (ORPHA:110, occasional)
- GNA11: Autosomal dominant hypocalcemia (ORPHA:428, very frequent)
- NF2: Meningioma (ORPHA:2495, very rare)
- IFT172: Bardet-Biedl syndrome (ORPHA:110, occasional)
- LRRC7: autosomal dominant intellectual developmental disorder 77 (OMIM:621415, 1/1)
- TWNK (twinkle mtDNA helicase): sensory ataxic neuropathy, dysarthria, and ophthalmoparesis (OMIM:607459, 1/7)
- PDGFB: Meningioma (ORPHA:2495, very rare)
- HNRNPA1 (heterogeneous nuclear ribonucleoprotein A1): Amyotrophic lateral sclerosis (ORPHA:803, frequent)
- ATP1A3: dystonia 12 (OMIM:128235); Rapid-onset dystonia-parkinsonism (ORPHA:71517, occasional); Alternating hemiplegia of childhood (ORPHA:2131, occasional)
- BBS9: Bardet-Biedl syndrome (ORPHA:110, occasional)
- SMARCB1: Meningioma (ORPHA:2495, very rare)
- SMARCE1: Meningioma (ORPHA:2495, very rare)
- BSND: Bartter syndrome type 4 (ORPHA:89938, occasional)
- AIP: ACTH-secreting pituitary adenoma (OMIM:219090)
- CASR: Autosomal dominant hypocalcemia (ORPHA:428, very frequent)
- VCP: Autosomal dominant Charcot-Marie-Tooth disease type 2Y (ORPHA:435387, occasional); Amyotrophic lateral sclerosis (ORPHA:803, frequent)
- TBK1: Amyotrophic lateral sclerosis (ORPHA:803, frequent)
- LEPR: obesity due to leptin receptor gene deficiency (OMIM:614963, 3/3); Obesity due to leptin receptor gene deficiency (ORPHA:179494, frequent)
- CACNA1A: Alternating hemiplegia of childhood (ORPHA:2131, occasional)
- SLC39A4: Acrodermatitis enteropathica (ORPHA:37, frequent); acrodermatitis enteropathica (OMIM:201100)
- MT-TL2 (mitochondrially encoded tRNA leucine 2 (CUN)): Alternating hemiplegia of childhood (ORPHA:2131, occasional)
- BRAF (B-Raf proto-oncogene, serine/threonine kinase): Cushing disease (ORPHA:96253, frequent)
- UNC13A (unc-13 homolog A): Amyotrophic lateral sclerosis (ORPHA:803, frequent)
- DGCR8: velocardiofacial syndrome (OMIM:192430)
- BBS4: Bardet-Biedl syndrome (ORPHA:110, occasional)
- BBS2 (Bardet-Biedl syndrome 2): Bardet-Biedl syndrome (ORPHA:110, occasional)
- WDPCP: Bardet-Biedl syndrome (ORPHA:110, occasional)
- TUBB3: Cortical dysgenesis with pontocerebellar hypoplasia due to TUBB3 mutation (ORPHA:300570, occasional)
- IFT27: Bardet-Biedl syndrome (ORPHA:110, occasional)
- TRIM32: Bardet-Biedl syndrome (ORPHA:110, occasional)
- CHMP2B: Amyotrophic lateral sclerosis (ORPHA:803, frequent)
- SLC6A17: Progressive essential tremor-speech impairment-facial dysmorphism-intellectual disability-abnormal behavior syndrome (ORPHA:457212, frequent); intellectual developmental disorder, autosomal recessive 48 (OMIM:616269, 3/5)
- GABRG2: Self-limited epilepsy with centrotemporal spikes (ORPHA:1945, occasional)
- PRKACA: pigmented nodular adrenocortical disease, primary, 4 (OMIM:615830)
- SMO: Meningioma (ORPHA:2495, very rare)
- PSMD12: 17q24.2 microdeletion syndrome (ORPHA:529962, occasional)
- ARMC5: Cushing syndrome due to bilateral macronodular adrenocortical disease (ORPHA:189427, frequent)
- USP48: Cushing disease (ORPHA:96253, frequent)
- PDCD6IP: microcephaly 29, primary, autosomal recessive (OMIM:620047, 2/2)
- FAM177A1: neurodevelopmental disorder with white matter abnormalities and gait disturbance (OMIM:621152, 1/3)
- SCN2A: Alternating hemiplegia of childhood (ORPHA:2131, occasional)
- TRAF7: Meningioma (ORPHA:2495, very rare)
- NPHP1: Bardet-Biedl syndrome (ORPHA:110, occasional)
- CREBBP: Rubinstein-Taybi syndrome due to 16p13.3 microdeletion (ORPHA:353281, frequent); Rubinstein-Taybi syndrome due to CREBBP mutations (ORPHA:353277, frequent)
- MATR3: Amyotrophic lateral sclerosis (ORPHA:803, frequent)
- EIF2B1: leukoencephalopathy with vanishing white matter 1 (OMIM:603896)
- CLCNKB: Bartter syndrome type 4 (ORPHA:89938, occasional)
- CCNF: Amyotrophic lateral sclerosis (ORPHA:803, frequent)
